resistance to chemicals: increased (fluphenazine)
Candida albicans SC5314, Candida Genome Database phenotype annotations

Parent terms: is a resistance to chemicals: increased

Genes whose perturbation gives this phenotype (1):
- UPC2 (Upc2p): overexpression, heterozygous diploid, classical genetics PMID:15855491
